Cytosolic arginine-tct transfer rnas (TRNA-C-ARG-TCT)
Drosophila melanogaster, FlyBase gene groups

Identifier: FBgg0000420
Parent terms: subgroup of Cytosolic arginine transfer rnas (TRNA-C-ARG)

Members (3):
- tRNA:Arg-TCT-1-1 (transfer RNA:Arginine-TCT 1-1)
- tRNA:Arg-TCT-2-1 (transfer RNA:Arginine-TCT 2-1)
- tRNA:Arg-TCT-3-1 (transfer RNA:Arginine-TCT 3-1)
